SON (Homo sapiens): relations recorded in curated interaction databases

SON interacts with ACIN1 (BioGRID) [PMID 22939629]; ACTC1 (BioGRID) [PMID 30890647]; ADRM1 (BioGRID) [PMID 35831314]; AR (BioGRID) [PMID 35785414]; ATOH1 (BioGRID) [PMID 27542412]; B2M (IntAct) [PMID 28169297]; BMI1 (BioGRID) [PMID 24457600]; BRD3 (BioGRID) [PMID 31753913]; BRD4 (BioGRID) [PMID 32416067]; BUD31 (BioGRID) [PMID 22939629]; CCNF (BioGRID) [PMID 33729478, 36114006]; CCP110 (IntAct) [PMID 35709258]; CDC5L (BioGRID) [PMID 22939629]; CEP135 (IntAct) [PMID 35709258]; CEP170 (IntAct) [PMID 35709258]; CEP192 (IntAct) [PMID 35709258]; CFTR (IntAct) [PMID 36012204]; CHCHD1 (BioGRID) [PMID 32877691]; CHCHD4 (BioGRID) [PMID 22939629]; CHMP4B (BioGRID) [PMID 31586073]; CIAO2B (BioGRID) [PMID 23891004]; CIC (BioGRID) [PMID 29844126]; CIT (BioGRID) [PMID 31586073]; CLEC16A (BioGRID) [PMID 36538041]; CLIP4 (IntAct/BioGRID) [PMID 23414517].
SON interacts with CLK2 (IntAct/BioGRID) [PMID 23602568, 32707033]; CLTC (BioGRID) [PMID 35831314]; CPSF6 (BioGRID) [PMID 35271311, 35831314]; CUL3 (BioGRID) [PMID 35563538]; CUL7 (BioGRID) [PMID 24711643]; DCPS (BioGRID) [PMID 29478914]; DDX21 (BioGRID) [PMID 22939629, 35271311]; DDX3X (BioGRID) [PMID 35831314]; DDX41 (IntAct) [PMID 25920683]; DHX8 (BioGRID) [PMID 34079125]; DHX9 (BioGRID) [PMID 22939629]; DIDO1 (BioGRID) [PMID 22939629]; DOT1L (BioGRID) [PMID 35850772]; ECT2 (BioGRID) [PMID 31586073]; EED (BioGRID) [PMID 24457600]; EFTUD2 (BioGRID) [PMID 28515276]; EIF4A3 (IntAct/BioGRID) [PMID 23084401]; EMSY (BioGRID) [PMID 26841866]; EP300 (BioGRID) [PMID 30110629]; ESR1 (IntAct/BioGRID) [PMID 31527615]; ESR2 (BioGRID) [PMID 29509190]; EZH2 (BioGRID) [PMID 24457600]; FANCD2 (BioGRID) [PMID 31180492]; FBXO7 (BioGRID) [PMID 27503909]; FBXW11 (BioGRID) [PMID 25515538].
SON interacts with FGF11 (BioGRID) [PMID 28027390]; FMR1 (IntAct) [PMID 31413325]; GATA4 (BioGRID) [PMID 35182466]; GRK4 (IntAct/BioGRID) [PMID 32707033]; H4C1 (BioGRID) [PMID 30804502]; H4C11 (BioGRID) [PMID 30804502]; H4C12 (BioGRID) [PMID 30804502]; H4C13 (BioGRID) [PMID 30804502]; H4C14 (BioGRID) [PMID 30804502]; H4C15 (BioGRID) [PMID 30804502]; H4C16 (BioGRID) [PMID 30804502]; H4C2 (BioGRID) [PMID 30804502]; H4C3 (BioGRID) [PMID 30804502]; H4C4 (BioGRID) [PMID 30804502]; H4C5 (BioGRID) [PMID 30804502]; H4C6 (BioGRID) [PMID 30804502]; H4C8 (BioGRID) [PMID 30804502]; H4C9 (BioGRID) [PMID 30804502]; HBP1 (BioGRID) [PMID 29911972]; HDAC11 (IntAct/BioGRID) [PMID 23752268]; HNF4A (BIND) [PMID 14988562]; HNRNPM (BioGRID) [PMID 22939629]; HP1BP3 (BioGRID) [PMID 22939629]; HSD17B14 (BioGRID) [PMID 33961781]; HSPA1A (BioGRID) [PMID 32687490].
SON interacts with HSPA1B (BioGRID) [PMID 32687490]; HSPA7 (BioGRID) [PMID 32687490]; HSPA8 (BioGRID) [PMID 22939629, 32687490]; IFI16 (BioGRID) [PMID 25693804]; ILF2 (BioGRID) [PMID 22939629]; ILF3 (BioGRID) [PMID 22939629]; JMJD6 (BioGRID) [PMID 33961781]; KDR (IntAct/BioGRID) [PMID 35384245]; KIF14 (BioGRID) [PMID 31586073]; KIF20A (BioGRID) [PMID 31586073]; KIF23 (BioGRID) [PMID 31586073]; KIFAP3 (IntAct/BioGRID) [PMID 26496610]; LRPPRC (BioGRID) [PMID 35831314]; LRRK2 (IntAct) [PMID 31046837]; MAGEA6 (IntAct/BioGRID) [PMID 32296183]; MAGOH (IntAct/BioGRID) [PMID 23084401]; MAP3K13 (IntAct/BioGRID) [PMID 32707033]; MAPT (IntAct) [PMID 26402096]; MAST1 (IntAct/BioGRID) [PMID 32707033]; MECOM (BioGRID) [PMID 23858473, 30462309]; MEN1 (BioGRID) [PMID 35850772]; MERTK (IntAct/BioGRID) [PMID 35384245]; MKI67 (IntAct/BioGRID) [PMID 26949251]; MKRN1 (BioGRID) [PMID 32460013]; MKRN3 (BioGRID) [PMID 32460013].
SON interacts with MYC (BioGRID) [PMID 29467282, 35013218, 36424410]; MYCN (BioGRID) [PMID 35013218]; NAA40 (BioGRID) [PMID 33916271]; NCBP1 (IntAct) [PMID 32960270]; NCBP2 (IntAct) [PMID 32960270]; NCBP3 (IntAct) [PMID 32960270]; NDUFAF2 (BioGRID) [PMID 22939629]; NEK3 (IntAct/BioGRID) [PMID 32707033]; NFIA (BioGRID) [PMID 22939629]; NLE1 (BioGRID) [PMID 37689310]; NONO (BioGRID) [PMID 22939629]; NR2C2 (BioGRID) [PMID 30463901]; NUAK1 (IntAct/BioGRID) [PMID 32707033]; NUDCD1 (IntAct) [PMID 29021621]; NUP43 (BioGRID) [PMID 37689310]; NUP50 (BioGRID) [PMID 34079125]; NXF1 (BioGRID) [PMID 22939629]; OBSL1 (BioGRID) [PMID 24711643]; ODF2 (IntAct) [PMID 35709258]; P4HB (BioGRID) [PMID 35831314]; PEA15 (BioGRID) [PMID 24710276]; PHB1 (BioGRID) [PMID 27025967]; PHGDH (BioGRID) [PMID 22939629]; PIK3CA (IntAct) [PMID 34591642]; PINK1 (BioGRID) [PMID 31300519].
SON interacts with POC5 (IntAct) [PMID 35709258]; PPP1CA (BioGRID) [PMID 22939629]; PPP1CC (BioGRID) [PMID 30344098]; PPP2CA (BioGRID) [PMID 35831314]; PRC1 (BioGRID) [PMID 31586073]; PRDM16 (BioGRID) [PMID 30462309]; PRKN (BioGRID) [PMID 35987950]; PRPF19 (BioGRID) [PMID 22939629]; PRPF3 (BioGRID) [PMID 22939629]; PRPF40A (IntAct/BioGRID/HPRD) [PMID 15231748]; PRPF6 (BioGRID) [PMID 22939629]; PSIP1 (BioGRID) [PMID 22939629]; PSMD5 (BioGRID) [PMID 35831314]; PSPC1 (BioGRID) [PMID 35271311]; PUF60 (BioGRID) [PMID 22939629]; RAF1 (BioGRID) [PMID 36244648]; RAN (BioGRID) [PMID 22939629]; RBBP6 (BioGRID) [PMID 32460013]; RBM17 (BioGRID) [PMID 26344197]; RBM39 (BioGRID) [PMID 26344197, 28302793, 35271311]; RBM4B (BioGRID) [PMID 26186194]; RBX1 (BioGRID) [PMID 30349055]; RC3H2 (BioGRID) [PMID 30209976]; RNF2 (BioGRID) [PMID 24457600]; RNPS1 (BioGRID) [PMID 33961781].
SON interacts with RPL13 (BioGRID) [PMID 33961781]; RPL5 (BioGRID) [PMID 35271311]; RPS16 (BioGRID) [PMID 35271311]; RPS6KL1 (IntAct/BioGRID) [PMID 32707033]; RUNX1T1 (IntAct/DIP) [PMID 18952841]; S100A9 (BioGRID) [PMID 22939629]; SAFB (BioGRID) [PMID 22939629]; SAMD7 (BioGRID) [PMID 26186194]; SAP18 (BioGRID) [PMID 33961781]; SCRIB (IntAct) [PMID 23853584]; SEC61B (BioGRID) [PMID 35271311]; SEPTIN2 (BioGRID) [PMID 22939629]; SEPTIN7 (BioGRID) [PMID 22939629]; SF3A1 (BioGRID) [PMID 35271311]; SF3B1 (BioGRID) [PMID 22939629, 35271311]; SF3B6 (BioGRID) [PMID 22939629]; SFPQ (BioGRID) [PMID 22939629]; SIRT7 (BioGRID) [PMID 22586326]; SLFN11 (BioGRID) [PMID 33536335]; SMARCB1 (BioGRID) [PMID 22939629]; SNIP1 (IntAct/BioGRID/HPRD) [PMID 15231748, 30404004]; SNRNP40 (BioGRID) [PMID 37689310]; SNRNP70 (BioGRID) [PMID 29802200]; SNRPA (BioGRID) [PMID 35271311]; SNRPB (BioGRID) [PMID 35271311].
SON interacts with SNRPC (BioGRID) [PMID 35271311]; SNU13 (BioGRID) [PMID 22939629]; SRPK1 (IntAct/BioGRID) [PMID 23602568, 32707033]; SRPK2 (IntAct/BioGRID) [PMID 23602568, 26167880, 32707033, 33961781]; SRPK3 (IntAct/BioGRID) [PMID 23602568, 32707033, 33961781]; SRRM2 (BioGRID) [PMID 22939629]; SRSF1 (BioGRID) [PMID 33961781]; SRSF11 (BioGRID) [PMID 22939629]; SRSF4 (BioGRID) [PMID 33961781]; SRSF5 (BioGRID) [PMID 22939629, 33961781]; SRSF6 (BioGRID) [PMID 33961781]; SRSF7 (BioGRID) [PMID 22939629, 33961781]; SSRP1 (BioGRID) [PMID 35271311]; STAU1 (BioGRID) [PMID 36232890]; STIP1 (BioGRID) [PMID 33239621]; SUZ12 (BioGRID) [PMID 24457600]; TCF3 (BioGRID) [PMID 22354994]; TFPI (BioGRID) [PMID 22939629]; TIPARP (BioGRID) [PMID 35439318]; TLE3 (BioGRID) [PMID 37689310]; TNIK (IntAct) [PMID 31413325]; TOP1 (BioGRID) [PMID 35271311]; TRIM25 (IntAct) [PMID 23853584]; TRIM26 (BioGRID) [PMID 22939629]; TRIM28 (BioGRID) [PMID 29955894].
SON interacts with TRIM67 (BioGRID) [PMID 36215168]; TRIP6 (HPRD) [PMID 11782456]; U2AF1 (BioGRID) [PMID 22939629]; U2AF2 (BioGRID) [PMID 26641092]; UBE2A (BioGRID) [PMID 28031328]; UBR5 (BioGRID) [PMID 31365120]; USP25 (BioGRID) [PMID 22939629]; USP39 (BioGRID) [PMID 22939629]; VCP (BioGRID) [PMID 23383273]; VHL (BioGRID) [PMID 22234250]; VIRMA (BioGRID) [PMID 29507755]; YWHAB (IntAct/BioGRID/HPRD) [PMID 15324660]; YWHAG (IntAct/BioGRID/HPRD) [PMID 15324660, 17353931]; ZBTB2 (BioGRID) [PMID 33301849]; ZC3H18 (BioGRID) [PMID 29298432, 33961781]; ZCCHC10 (BioGRID) [PMID 33961781]; ZRANB1 (BioGRID) [PMID 35944360].